GOBP_RESPONSE_TO_FOOD
Mus musculus, MSigDB 2026.2.Mm, GO biological process

response to food

Exact source: GO:0032094

Members (65):
Acbd7, Adcy3, Agrp, Akt1, Alkal1, Alkal2, Atn1, Bbs2, Bbs4, Bcl10, Blvra, Cartpt, Cck, Chrna7, Comt, Cps1, Cyp1a1, Etnppl, Fabp1, Fabp2, G6pc1, Gast, Gcg, Gdf15, Gfral,
Gh, Ghrh, Ghrl, Ghsr, Gm15222, Gpr180, Gpr45, Gpr82, Hsd11b2, Lep, Mc4r, Mfsd11, Mfsd5, Mkks, Mpo, Mtor, Mup1, Nenf, Npff, Npy, Ntsr1, Nucb2, Oprm1, Or4m1, Oxt,
Plec, Pomc, Ppara, Pparg, Prkcg, Pyy, Scnn1b, Slc16a1, Slc25a25, Spx, Srebf1, Tmem126b, Tmem135, Trpa1, Ucn
